Organism: Homo sapiens
Source: miEAA, miRWalk GO mature

microRNAs (5):
hsa-miR-132-3p, hsa-miR-335-5p, hsa-miR-124-3p, hsa-miR-196a-5p, hsa-miR-98-5p

microRNA set: GO0016500 protein hormone receptor activity
